GO term: phosphatidylinositol-mediated signaling
Species: Dictyostelium discoideum
Database: Gene Ontology annotations
Description: The series of molecular signals in which a cell uses a phosphatidylinositol-mediated signaling to convert a signal into a response. Phosphatidylinositols include phosphatidylinositol (PtdIns) and its phosphorylated derivatives.
Identifier: GO:0048015
Synonyms: phosphatidylinositol-mediated signal transduction; phosphatidylinositol-mediated signalling; phosphoinositide-mediated signaling; phosphoinositide-mediated signalling
Parent terms: is a intracellular signal transduction
Aspect: biological process
Evidence codes: IBA biological aspect of ancestor; IEA electronic annotation; IGI genetic interaction; TAS traceable author statement

Genes annotated directly (6):
- dagA (PH domain-containing protein): acts upstream of or within, TAS PMID:15366706
- pikA (phosphatidylinositol-4,5-diphosphate 3-kinase): acts upstream of or within, IGI with pikB, pikC, pikG, pikF PMID:20562345 | involved in, IBA
- pikF (phosphatidylinositol 3-kinase): involved in, IBA; IEA
- pikG (phosphatidylinositol 3-kinase): involved in, IBA; IEA
- pikH (Phosphatidylinositol 3-kinase): involved in, IBA; IEA
- pkbA (AKT family protein kinase): acts upstream of or within, TAS PMID:15366706

Genes annotated directly: involved in, IBA (11):
DDB_G0277537, DDB_G0280813, DDB_G0286479, DDB_G0289807, DDB_G0289853, DDB_G0289857, pikB, pikC, pikD, pikE, plc
